Organism: Aspergillus nidulans FGSC A4
Source: Gene Ontology annotations
Aspect: biological process
Evidence codes: IBA biological aspect of ancestor

Genes annotated directly (1):
- ANIA_00321 (DNA-directed RNA polymerase III core subunit RET1): involved in, IBA

GO term: snRNA transcription by RNA polymerase III
The synthesis of small nuclear RNA (snRNA) from a DNA template by RNA Polymerase III (Pol III), originating at a Pol III promoter.
Identifier: GO:0042796
Synonyms: snRNA transcription from Pol III promoter; snRNA transcription from RNA polymerase III promoter
Parent terms: is a transcription by RNA polymerase III; is a snRNA transcription
